Pelger-Huet anomaly
Homo sapiens, Enrichr library Rare Diseases AutoRIF Gene Lists

Set type: genes associated with a disease
Resource: https://amp.pharm.mssm.edu/geneshot/

Genes (52):
- ASXL1 (ASXL transcriptional regulator 1)
- BCR (BCR activator of RhoGEF and GTPase)
- BOLL (boule RNA binding protein)
- C2 (complement C2)
- C3 (complement C3)
- CASP6 (caspase 6)
- CD19 (CD19 molecule)
- CD33 (CD33 molecule)
- CD34 (CD34 molecule)
- CD4 (CD4 molecule)
- CD46 (CD46 molecule)
- CD7 (CD7 molecule)
- CEBPA (CCAAT enhancer binding protein alpha)
- CEBPE (CCAAT enhancer binding protein epsilon)
- CSF1R (colony stimulating factor 1 receptor)
- CYP1B1 (cytochrome P450 family 1 subfamily B member 1)
- DHCR7 (7-dehydrocholesterol reductase)
- DICER1 (dicer 1, ribonuclease III)
- DISP1 (dispatched RND transporter family member 1)
- DROSHA (drosha ribonuclease III)
- DYRK1A (dual specificity tyrosine phosphorylation regulated kinase 1A)
- EZH2 (enhancer of zeste 2 polycomb repressive complex 2 subunit)
- FAS (Fas cell surface death receptor)
- G6PD (glucose-6-phosphate dehydrogenase)
- GMPS (guanosine monophosphate synthase)
- HGS (hepatocyte growth factor-regulated tyrosine kinase substrate)
- IDH1 (isocitrate dehydrogenase (NADP(+)) 1)
- JAK2 (Janus kinase 2)
- KIN (Kin17 DNA and RNA binding protein)
- KY (kyphoscoliosis peptidase)
- LARS1 (leucyl-tRNA synthetase 1)
- LBR (lamin B receptor)
- LMNA (lamin A/C)
- LMNB1 (lamin B1)
- LMNB2 (lamin B2)
- MAG (myelin associated glycoprotein)
- MARCO (macrophage receptor with collagenous structure)
- MARS1 (methionyl-tRNA synthetase 1)
- MOK (MOK protein kinase)
- MPO (myeloperoxidase)
- NBAS (NBAS subunit of NRZ tethering complex)
- RET (ret proto-oncogene)
- RPS14 (ribosomal protein S14)
- RUNX1 (RUNX family transcription factor 1)
- SF3B1 (splicing factor 3b subunit 1)
- SRPK1 (SRSF protein kinase 1)
- TET2 (tet methylcytosine dioxygenase 2)
- TGFB3 (transforming growth factor beta 3)
- TM7SF2 (transmembrane 7 superfamily member 2)
- TP53 (tumor protein p53)
- UNG (uracil DNA glycosylase)
- WT1 (WT1 transcription factor)
